# CUL4-RING E3 UBIQUITIN LIGASE COMPLEX

Organism: Homo sapiens
Source: Enrichr library COMPARTMENTS Curated 2025
Set type: proteins located in a subcellular compartment
Resource: https://compartments.jensenlab.org/Search

Genes (36):
AMBRA1 CARD16 CDKN1B CRBN CUL4A CUL4B DCAF1 DCAF10 DCAF11 DCAF12 DCAF12L1 DCAF12L2 DCAF13 DCAF15 DCAF16 DCAF17 DCAF4 DCAF4L1 DCAF4L2 DCAF5 DCAF6 DCAF7 DCAF8 DCAF8L1 DCAF8L2
DDA1 DDB1 DDB2 DET1 DTL ERCC8 FBXW5 GLMN RBX1 TRPC4AP WDTC1
